GO term: sphingomyelin biosynthetic process
Species: Homo sapiens
Database: Gene Ontology annotations
Description: The chemical reactions and pathways resulting in the formation of sphingomyelin, N-acyl-4-sphingenyl-1-O-phosphorylcholine.
Identifier: GO:0006686
Synonyms: sphingomyelin anabolism; sphingomyelin biosynthesis; sphingomyelin formation; sphingomyelin synthesis
Parent terms: is a sphingomyelin metabolic process; is a phospholipid biosynthetic process; is a sphingolipid biosynthetic process
Aspect: biological process
Evidence codes: IBA biological aspect of ancestor; IDA direct assay; IEA electronic annotation; IMP mutant phenotype; NAS non-traceable author statement

Genes annotated directly (15):
- ABCA8 (ATP binding cassette subfamily A member 8): involved in, IMP PMID:23560799
- CERS1 (ceramide synthase 1): involved in, IDA PMID:29632068
- CERS4 (ceramide synthase 4): involved in, IDA PMID:29632068
- CERS5 (ceramide synthase 5): involved in, IDA PMID:29632068
- CERT1 (ceramide transporter 1): involved in, IDA PMID:39106189
- DEGS1 (delta 4-desaturase, sphingolipid 1): involved in, IDA PMID:24209621
- KDSR (3-ketodihydrosphingosine reductase): involved in, IDA PMID:36170811
- OSBP (oxysterol binding protein): involved in, IMP PMID:12023275
- SAMD8 (sterile alpha motif domain containing 8): involved in, NAS PMID:14685263
- SGMS1 (sphingomyelin synthase 1): involved in, IDA PMID:14685263; IDA PMID:14976195; IDA PMID:17982138; IDA (part of regulation of glucosylceramide biosynthetic process) PMID:30242129; 2 more
- SGMS2 (sphingomyelin synthase 2): involved in, IDA PMID:14685263; IDA PMID:17982138; IBA
- SPTLC1 (serine palmitoyltransferase long chain base subunit 1): involved in, IDA PMID:30242129; IEA
- SPTLC2 (serine palmitoyltransferase long chain base subunit 2): involved in, IDA PMID:30242129
- SPTSSA (serine palmitoyltransferase small subunit A): involved in, IDA PMID:30242129
- VAPA (VAMP associated protein A): involved in, IMP PMID:12023275

Complexes and other annotated entities (1):
- VAPA-OSBP complex: involved in, IMP PMID:12023275
